Organism: Homo sapiens
Source: miEAA, miRTarBase mature

microRNAs (46):
- hsa-miR-1178-5p
- hsa-miR-1249-5p
- hsa-miR-1292-3p
- hsa-miR-1321
- hsa-miR-1343-5p
- hsa-miR-136-5p
- hsa-miR-149-3p
- hsa-miR-194-3p
- hsa-miR-27a-5p
- hsa-miR-3150a-3p
- hsa-miR-3175
- hsa-miR-3202
- hsa-miR-320e
- hsa-miR-3616-3p
- hsa-miR-378g
- hsa-miR-4436b-3p
- hsa-miR-4510
- hsa-miR-4632-5p
- hsa-miR-4667-5p
- hsa-miR-4697-3p
- hsa-miR-4700-5p
- hsa-miR-4728-5p
- hsa-miR-4731-5p
- hsa-miR-4739
- hsa-miR-4747-5p
- hsa-miR-4756-5p
- hsa-miR-5196-5p
- hsa-miR-5693
- hsa-miR-6127
- hsa-miR-6129
- hsa-miR-6130
- hsa-miR-6133
- hsa-miR-6134
- hsa-miR-615-3p
- hsa-miR-6735-5p
- hsa-miR-6763-5p
- hsa-miR-6785-5p
- hsa-miR-6797-5p
- hsa-miR-6825-5p
- hsa-miR-6879-5p
- hsa-miR-6883-5p
- hsa-miR-7-5p
- hsa-miR-7843-5p
- hsa-miR-7854-3p
- hsa-miR-8089
- hsa-miR-939-5p

microRNA set: NR1H2
